mmu-miR-3070-2-3p
Mus musculus, DIANA-TarBase v9

Targets supported by HITS-CLIP (7):
- Gbp2b (guanylate binding protein 2b)
- H13 (histocompatibility 13)
- Nav2 (neuron navigator 2)
- Osm (oncostatin M)
- Socs5 (suppressor of cytokine signaling 5)
- Zfp280b (zinc finger protein 280B)
- Zfp568 (zinc finger protein 568)
